GO term: mitochondrial [2Fe-2S] assembly complex
Species: Mus musculus
Database: Gene Ontology annotations
Description: A protein complex capable of forming 2Fe-2S clusters in mitochondria. In humans it consists of ISCU, NFS1, LYRM4, NDUFAB1 and FXN.
Identifier: GO:0099128
Synonyms: mitochondrial ISCU complex
Parent terms: is a mitochondrial protein-containing complex; is a L-cysteine desulfurase complex; is a iron-sulfur cluster assembly complex
Aspect: cellular component
Evidence codes: IDA direct assay; IEA electronic annotation; ISO sequence orthology

Genes annotated directly (5):
- Fxn (frataxin): part of, IDA PMID:21298097; IDA PMID:25597503; IEA; ISO
- Iscu (iron-sulfur cluster assembly enzyme): part of, IDA PMID:21298097; IDA PMID:25597503; IEA; ISO
- Lyrm4 (LYR motif containing 4): part of, IDA PMID:21298097; IDA PMID:25597503; IEA; ISO
- Ndufab1 (NADH:ubiquinone oxidoreductase subunit AB1): part of, IEA; ISO
- Nfs1 (nitrogen fixation gene 1 (S. cerevisiae)): part of, IDA PMID:21298097; IDA PMID:25597503; IEA; ISO
